# nuclear-transcribed mRNA catabolic process, no-go decay

Organism: Bos taurus
Source: Gene Ontology annotations
Aspect: biological process
Evidence codes: IBA biological aspect of ancestor; IEA electronic annotation; ISS sequence or structural similarity

The chemical reactions and pathways resulting in the breakdown of the transcript body of a nuclear-transcribed mRNA with stalls in translation elongation.

Genes annotated directly (5):
- PELO (pelota mRNA surveillance and ribosome rescue factor): involved in, IEA; ISS; IBA
- CSDE1 (cold shock domain containing E1): involved in, IEA
- HBS1L (HBS1 like translational GTPase): involved in, IEA; ISS
- PDE6C (phosphodiesterase 6C): involved in, IEA
- TESK1 (testis associated actin remodelling kinase 1): involved in, IEA

Identifier: GO:0070966
Synonyms: no-go decay; no-go mRNA decay; nuclear-transcribed mRNA breakdown, no-go decay; nuclear-transcribed mRNA catabolism, no-go decay; nuclear-transcribed mRNA degradation, no-go decay
Parent terms: is a nuclear-transcribed mRNA catabolic process
